Organism: Homo sapiens
Source: Enrichr library TargetScan microRNA 2017
Set type: predicted targets of a microRNA
Resource: http://www.targetscan.org/

Genes (477):
ABCC1 ABHD10 ACACA ACSL1 ACTR1B ADAM11 ADAM28 ADAM8 ADAMTS2 ADAMTS9 ADARB1 ADARB2 ADAT2 ADCY5 ADGRA2 ADO AGPAT3 AHSA1 AKAP19 ALCAM ALDH1B1 ALS2 ANAPC2 ANKRD33B ANKRD52
ANKS1B ANTXR1 AP3M2 APOLD1 APOOL AQP1 AQP10 ARCN1 ARHGAP29 ARID3B ARL3 ATOH8 ATP2A2 ATP5IF1 ATP6V0E1 ATP6V1C2 B3GAT1 BBIP1 BECN1 BGN BPI BRF1 BRS3 BSG C10orf67
C1orf21 C1QTNF1 C1QTNF6 C8orf82 CACNB2 CAMK2A CAMK2N2 CAMTA2 CAPN15 CAPN5 CARNMT1 CAVIN2 CCDC152 CCDC88C CCND2 CCNL2 CD101 CD34 CDC34 CDCA5 CDH23 CDH4 CDK16 CELF2 CELSR2
CENPN CERS1 CFAP126 CHAF1A CISD3 CLASP2 CLEC7A CLMN CLTRN CLYBL CMKLR2 CNGB1 CNNM1 CNTLN COG5 COG7 COL6A2 COLGALT2 CRB2 CRKL CRNN CTRL CTXN1 CUX1 CXCL12
DAZAP1 DDX19A DDX6 DEFB126 DGAT1 DGKQ DHDDS DHTKD1 DIO2 DLGAP1 DLL3 DMPK DNAJC5 DOK5 DPM2 DRAM1 DRAXIN DTX3L DVL3 E2F2 E2F7 EBF3 EDN1 ELAPOR2 ELAVL1
ELMO1 ELN EMC1 EML3 EOLA1 ERC1 ERP44 ERVFRD-1 EXOC8 FA2H FABP3 FAM167A FAM167B FAM229B FAM3C FAM53C FAT2 FAXDC2 FBXL2 FCAR FCRLA FGD4 FGD6 FLCN FLVCR2
FLYWCH1 FNBP1L FRMD1 FRMPD2 FSHR FTH1 GATA4 GATC GBGT1 GDNF GHR GIPC3 GIT1 GLG1 GLTP GMPPA GNAL GNAT1 GOLT1A GPD1L GRB2 GRIN2D GRIP2 GRIPAP1 GTPBP1
GUF1 H4C5 H6PD HDAC4 HEATR9 HFE HPGD HPS4 HSD17B13 HSPA12A HSPA12B IGFBP5 IGLON5 IKBKB IL21R INMT IPO9 IQSEC1 IRF4 IRGQ IRX4 IRX6 ISM1 ISYNA1 ITGB4
JAKMIP3 JPH3 KAT2A KCNG1 KCNJ12 KCNK10 KCNN1 KCTD10 KDM5C KIAA0319 KIAA0930 KIAA1549 KIF1A KIF3B KIF5C KLC2 KLHL3 KLHL30 KLRG1 KMT2A KPTN KRT2 LDB2 LDHAL6B LFNG
LHB LIAT1 LIFR LINC02897 LPAR5 LPP LRATD1 LRRC20 LRRC57 LRRC59 LSG1 MACROD2 MAFK MAP2 MAPK8IP3 MASP1 MAST3 MED29 MESD MEX3A MGRN1 MMGT1 MMP15 MMP24 MROH6
MRPS27 MRTFB MS4A6E MSC MSS51 MT1H MTMR3 MTOR MTSS2 MXD3 MYADM MYH10 MYO18B MYO5A MYO9B NAGS NCCRP1 NCOR2 NDOR1 NDRG3 NEDD4L NF1 NFIC NIBAN1 NIPA1
NKX2-4 NKX2-8 NOD2 NOL9 NOS3 NOTCH2 NPTX1 NSD2 NTRK2 NUDT4 OLIG2 OPRL1 OTP OTUB2 P2RY4 P2RY8 P3H2 PAK6-AS1 PAQR7 PEX14 PHF8 PHLPP2 PIK3C2B PIK3R5 PIM1
PIP5K1C PITPNM3 PKM PLA2G4E PLAT PLD5 PLEKHG4B PLG PLVAP PLXNA1 PLXNA3 POLR2J2 POLR2J3 POM121 POM121C PPFIA3 PPP1R9B PRDM2 PRIMA1 PRKN PRR12 PRTG PSMB8 PTPN11 PTPRJ
PTPRO RAB11B RAB35 RAB3D RALGAPA2 RAP2B RASGEF1A RBAK RBFOX3 RCC2 RCOR1 RGS19 RHOBTB2 RMND5A RNASEH1 RNF125 RNF38 RPS19BP1 RPS6KB1 RPS6KC1 RSPO4 RUBCN RXRA S1PR3 SACK1H
SAPCD2 SCN1B SCRT2 SDK1 SEC31B SECTM1 SEMA6C SGK2 SGSM2 SH3GLB1 SH3PXD2B SHOX SIPA1L3 SIX5 SLC13A3 SLC16A9 SLC22A12 SLC25A36 SLC25A4 SLC2A1 SLC30A2 SLC35E2A SLC6A18 SLC7A1 SLC9A8
SLCO3A1 SNCB SNTB2 SNX29 SORBS3 SOWAHD SOX14 SP2 SP8 SPAST SPATA2 SPATS2L SPOCK2 SREBF1 SSRP1 ST3GAL2 STK40 SUPT7L SUV39H1 SYT2 SYT7 TAOK2 TBC1D5 TCF4 TCF7L1
TENT5A TFAP2A TGIF2 THSD4 TIFA TINAGL1 TK2 TKFC TLE1 TLE3 TMCO1 TMED2 TMEM105 TMEM120B TMEM132E-DT TMEM158 TMEM201 TMEM70 TNFRSF10D TNFRSF11A TNFRSF19 TNFSF11 TNNC1 TNNI1 TNRC6B
TOMM20 TOMM22 TP53INP2 TPPP TRABD TREML4 TRPV3 TSPAN11 TSSK1B TTC22 TTC36 TTC9B TXNL4B UAP1L1 UBE2H UBE2QL1 UBOX5 UGGT1 ULK1 UMODL1 UPK3BL1 URM1 USP30 USP4 USP6NL
VANGL2 VAV2 VMA12 VWA1 WBP2NL WDR6 WIPF3 WIPI2 YIPF5 ZC3H4 ZDHHC1 ZFAND5 ZFP30 ZHX3 ZMIZ1 ZNF324 ZNF385A ZNF468 ZNF578 ZNF609 ZNF628 ZNF697 ZNF704 ZNF747 ZNF79
ZNF850 ZNF865

Gene set: hsa-miR-4785
